PD005433
Homo sapiens, Probes & Drugs

Targets (11):
- AKT1 (AKT serine/threonine kinase 1): biochemical pActivity 8.22
- AKT2 (AKT serine/threonine kinase 2): biochemical pActivity 7.64
- AKT3 (AKT serine/threonine kinase 3): biochemical pActivity 8.56
- CAMK2A (calcium/calmodulin dependent protein kinase II alpha): biochemical pActivity 5.1
- KIT (KIT proto-oncogene, receptor tyrosine kinase): biochemical pActivity 6.96
- MAPK3 (mitogen-activated protein kinase 3): biochemical pActivity 6.4
- MET (MET proto-oncogene, receptor tyrosine kinase): biochemical pActivity 5.96
- PRKACA (protein kinase cAMP-activated catalytic subunit alpha): biochemical pActivity 10.0
- PRKACB (protein kinase cAMP-activated catalytic subunit beta): biochemical pActivity 10.0
- PRKACG (protein kinase cAMP-activated catalytic subunit gamma): biochemical pActivity 10.0
- PRKCA (protein kinase C alpha): biochemical pActivity 7.18
